Organism: Homo sapiens
Source: Harmonizome dataset GO Biological Process Annotations 2023
Set type: biological process
Association: gene-biological process associations from curated gene annotations
Measurement: association by literature curation

Genes (8):
- CACNG2 (calcium voltage-gated channel auxiliary subunit gamma 2)
- CACNG3 (calcium voltage-gated channel auxiliary subunit gamma 3)
- CACNG4 (calcium voltage-gated channel auxiliary subunit gamma 4)
- CACNG5 (calcium voltage-gated channel auxiliary subunit gamma 5)
- CACNG7 (calcium voltage-gated channel auxiliary subunit gamma 7)
- CACNG8 (calcium voltage-gated channel auxiliary subunit gamma 8)
- DLG4 (discs large MAGUK scaffold protein 4)
- GPHN (gephyrin)

Gene list: postsynaptic neurotransmitter receptor diffusion trapping
Link: http://amigo.geneontology.org/amigo/term/GO_0098970
